Structure: spinal cord vascular element
Species: Mus musculus
Database: Alliance of Genome Resources curated wild-type expression
Identifier: EMAPA:35793
Parent terms: is a central nervous system vascular element; part of spinal cord
Aspect: anatomical structure

Genes expressed here (22):
- Txn1 (thioredoxin 1): (TS21, immunohistochemistry) PMID:25975898; (TS22, immunohistochemistry) PMID:25975898
- Kdr (kinase insert domain protein receptor): (TS23, RNA in situ) PMID:25826454; (TS23, RNA in situ) PMID:7647376; 3 more
- Bsg (basigin): (TS23, RNA in situ) PMID:25826454
- Mcam (melanoma cell adhesion molecule): (TS23, RNA in situ) PMID:25826454
- Stra6 (stimulated by retinoic acid gene 6): (TS24, RNA in situ) PMID:9203140; (TS20, RNA in situ) PMID:9203140
- Tie1 (tyrosine kinase with immunoglobulin-like and EGF-like domains 1): (TS20, RNA in situ) PMID:7647376; (TS23, RNA in situ) PMID:7647376; 2 more
- Pecam1 (platelet/endothelial cell adhesion molecule 1): (TS22, immunohistochemistry) PMID:12842915; (TS23, immunohistochemistry) PMID:7493406; 7 more
- Nptn (neuroplastin): (TS23, RNA in situ) PMID:25826454
- Arf6 (ARF GTPase 6): (TS21, RNA in situ) PMID:26239146
- Cd34 (CD34 antigen): (TS21, immunohistochemistry) PMID:7528578
- Tek (TEK receptor tyrosine kinase): (TS22, RNA in situ) PMID:7647376; (TS23, RNA in situ) PMID:7647376; 1 more
- Flt1 (FMS-like tyrosine kinase 1): (TS23, RNA in situ) PMID:25826454
- Fn1 (fibronectin 1): (TS20, immunohistochemistry) PMID:8937746
- Lsr (lipolysis stimulated lipoprotein receptor): (TS20, immunohistochemistry) PMID:25753034; (TS21, immunohistochemistry) PMID:25753034
- Cspg4 (chondroitin sulfate proteoglycan 4): (TS23, immunohistochemistry) PMID:11329183; (TS24, immunohistochemistry) PMID:12842915; 1 more
- Adgrf5 (adhesion G protein-coupled receptor F5): (TS23, RNA in situ) PMID:25826454
- Cldn5 (claudin 5): (TS21, immunohistochemistry) PMID:25753034
- Fzd10 (frizzled class receptor 10): (TS20, immunohistochemistry) PMID:28126591
- Apcdd1 (adenomatosis polyposis coli down-regulated 1): (TS20, RNA in situ) PMID:22500632
- Ostf1 (osteoclast stimulating factor 1): (TS23, knock-in reporter) PMID:28936620; (TS22, knock-in reporter) PMID:28936620; 1 more
- Foxf2 (forkhead box F2): (TS20, RNA in situ) PMID:14745957
- Slc2a1 (solute carrier family 2 (facilitated glucose transporter), member 1): (TS21, immunohistochemistry) PMID:38682276; (TS25, immunohistochemistry) PMID:7656423
